Organism: Homo sapiens
Source: ChEA3, GTEx co-expression library
Content: the 300 genes whose expression follows the factor's most closely across GTEx samples

Co-expressed genes (300):
KLK2, KLK3, ACP3, HOXB13, KLKP1, NKX3-1, KLK4, SLC30A4, SLC45A3, ZNF594, ANO7, RDH11, CREB3L4, NEFH, EXOC7, ZNF532, CHRNA2, TRIM68, LMAN1L, SPDEF, LINC01926, ZNF615, STEAP2, ZNF605, HOXA11-AS,
CBFA2T2, MTERF4, ZNF248, RIC3, ZNF875, CPLX3, ZNF780B, POTEH, TMEM8B, ZNF585B, ZNF334, ZNF528, MPPED2, ZNF549, DMXL1, SOCS2-AS1, DROSHA, ZNF226, EPM2AIP1, ZNF761, WDR6, ZSCAN26, RERE, TNRC6A, ARMCX4,
ZNF793, BBS1, THUMPD1, ZNF606, POTEG, LINC01278, ZNF91, DTX3, CPNE4, ZNF320, ZNF614, SPIN3, SORD, USP22, OR51E2, BCL9, ZNF789, NUMA1, GPRASP1, HSF4, EBF4, MKRN7P, URGCP, POTEM, NBEA,
NICN1, FOCAD, PRAC1, RBFOX2, TUBGCP4, MEAF6, SYNE4, KLHL22, CLUL1, ZNF132, TSPAN14, ZNF302, PHC1, ZNF135, AFF3, RLN1, ZNF540, CFAP69, ZNF772, ZSWIM5, ZNF785, PNISR, ARMCX2, GBF1, RPAP2,
ZNF493, ZNF154, SH2B1, ZSCAN30, ZNF613, CHD3, RAB6D, LINC01297, MIR3936HG, TIA1, CEP89, PRPF40B, ZNF441, MAGED2, NEDD4L, PDE11A, EIF4A2, LRRC14, SLC25A27, LSAMP-AS1, L3MBTL1, PATZ1, GPALPP1, ATN1, ZNF580,
FOLH1, ZNF75A, EML5, CROCCP3, ZNF76, CHIC1, NPDC1, TPM3P9, ANKRD26, OSTF1, ZNF517, ZNF551, NEURL4, GGT7, AMD1, MSI2, S100A10, TIGD7, ANKRD52, RBM4B, TP53BP1, SMS, ZNF776, ZNF285, ZNF112,
ARG2, ZNF510, VN1R1, ZBED8, TMEM25, RPRD2, SNRNP70, CHD6, GPATCH8, VPS45, EOLA1-DT, METRNL, SNRPN, HERC2, ZNF253, CHIC2, TSPYL3, ANKH, ZNF491, MTRFR, PRRC2B, ZNF37A, ZNF781, CASP4, NINL,
PART1, ZNF774, RPS6KA6, NPY, RING1, GATAD2A, PRAC2, FRMD8, COG7, SH3BP2, ZBTB4, MIR4453HG, ZBTB26, SLC2A11, IL1RAP, GLB1L2, LINC01089, MAGEF1, ZNF626, MBD5, LINC00665, FOXA1, POGZ, ZNF83, TMPRSS2,
PYGO1, NME3, USP20, RAI1, ZNF418, GALK1, CIRBP, ZNF660, ELP2, ZNF542P, ZNF702P, RAVER2, HLCS, PMEPA1, CAPS2, RAD51-AS1, KLF3-AS1, ENTPD6, ZNF337, ADGRG6, PNPLA7, SMARCC2, CUL7, KMT5B, G3BP2,
RCAN3, KMT2A, VEZT, RFPL2, ZSCAN18, TTC3, HECTD2, TOP2B, ZNF37BP, RNF150, EME2, ATXN1, GNPDA2, CDYL2, ZNF419, REEP4, ZRANB2, C2CD5, HECTD4, FAAH, SAFB2, KCNH6, MLLT3, TMED4, SYT7,
RAP2B, ZNF512, TRIM52, ZNF527, ABHD5, ZNF674-AS1, TRANK1, MEIS2, SLCO3A1, TXNDC16, DRC4, ZNF175, TNFRSF10A, ZDBF2, BBS4, SARM1, RTL5, ITPR1, MAP3K11, REV1, TSPO, CMTM6, MATCAP1, REPIN1, DPH1,
MIR3936, PCAT4, CLHC1, PM20D2, CPLANE1, ZNF197, RAB9B, PTOV1, ZNF181, TBX3, SERPINB8, IFT46, MTERF2, SMAD9, RHBDF2, POLR3A, PSMD9, ZIK1, GNAI3, SNURF, HCFC1, EOLA2-DT, ZNF790-AS1, GFOD3P, TBC1D2

Transcription factor: ZNF827 (zinc finger protein 827)
